Organism: Saccharomyces cerevisiae S288C
Source: Gene Ontology annotations
Aspect: molecular function
Evidence codes: IEA electronic annotation

Genes annotated directly: enables, IEA (12):
GDT1, ZRT3, ZRT1, ALR1, SMF1, SMF2, YKE4, MNR2, SMF3, ATX2, ZRT2, ALR2

Further genes annotated to more specific terms (46):
BPT1, BXI1, CCC1, CCC2, CCH1, COT1, CSG2, CTR1, CTR2, CTR3, ENA1, ENA2, ENA5, FET3, FET4, FTH1, FTR1, KCH1, KHA1, MFM1, MID1, MME1, MRS2, MRS3, MRS4,
MSC2, NHA1, NHX1, PCA1, PHO84, PHO89, PIC2, PMC1, PMR1, PRM6, TOK1, TRK1, TRK2, VCX1, VHC1, VNX1, YCF1, YOR1, YVC1, ZRC1, ZRG17

GO term: metal ion transmembrane transporter activity
Enables the transfer of metal ions from one side of a membrane to the other.
Identifier: GO:0046873
Parent terms: is a monoatomic cation transmembrane transporter activity
Child terms with annotated genes: potassium ion transmembrane transporter activity (15); sodium ion transmembrane transporter activity (8); calcium ion transmembrane transporter activity (10); magnesium ion transmembrane transporter activity (6); transition metal ion transmembrane transporter activity (31); metal cation:monoatomic cation antiporter activity (6)
